NLRP10
Homo sapiens, miEAA, miRTarBase mature

microRNAs (12):
- hsa-miR-4485-5p
- hsa-miR-5571-5p
- hsa-miR-10b-3p
- hsa-miR-335-5p
- hsa-miR-1281
- hsa-miR-6747-3p
- hsa-miR-4279
- hsa-miR-6778-3p
- hsa-miR-4722-3p
- hsa-miR-1976
- hsa-miR-498-5p
- hsa-miR-6727-3p
